# SAFB2

Organism: Homo sapiens
Source: Enrichr library Enrichr Users Contributed Lists 2020
Set type: gene lists contributed by users
Resource: https://maayanlab.cloud/Enrichr

Genes (568):
ABCD3, ABCE1, ABT1, ADAR, AFG2B, AFG3L2, AGO2, AHNAK, AHNAK2, AKAP13, AKAP17A, AKAP17BP, AKAP9, ALYREF, ANKRD17, AP2A1, AP2B1, AP2M1, AP3M1, APOB, AQR, ARF4, ARHGEF2, ARMCX3, ASCC2,
ASCC3, ASPH, ASPM, ATAD3A, ATAD3B, ATAD3C, ATP5F1C, ATXN10, ATXN2, ATXN2L, AURKA, AURKB, B3GALT6, BAZ1A, BBX, BMI1, BMS1, BRCA1, BRIX1, BUD31, BYSL, CAMSAP1, CAMSAP2, CAPRIN1, CAPZB,
CCDC86, CCDC9, CCKAR, CCNT1, CDC20, CDK5RAP2, CENPV, CEP131, CEP170, CEP78, CFAP20, CHD3, CHD4, CHERP, CHMP1B, CHTOP, CKAP2, CLK3, CMSS1, COL5A1, COMMD3-BMI1, COPA, COPB1, COXFA4, CPSF1,
CPSF4, CPSF6, CPSF7, CSDE1, CSNK1E, CUL1, DAP3, DAPK3, DCTN1, DDX1, DDX10, DDX17, DDX18, DDX20, DDX21, DDX24, DDX27, DDX28, DDX3X, DDX5, DDX50, DDX52, DDX54, DDX55, DEK,
DGCR8, DHX15, DHX30, DHX36, DHX37, DHX57, DHX9, DIDO1, DLGAP5, DNAJA1, DNAJA2, DNAJA3, DNAJB11, DNAJC21, DNAJC9, DNMT1, DNTTIP1, DPM1, DRG1, DROSHA, DST, DYNC1H1, EBNA1BP2, EIF2S1, EIF2S2,
EIF3D, EIF4A3, EIF4E, EIF5B, EIF6, ELAVL1, ELOA, ERAL1, ERCC3, ERH, ERI1, ESCO2, EXOSC10, EXOSC9, FAM120A, FAM91A1, FARSA, FBL, FBXO11, FIP1L1, FMR1, FTSJ1, FUS, FXR1, FXR2,
G3BP2, GAR1, GEMIN4, GNL2, GNL3L, GOLGA2, GPATCH4, GRAMD2B, GRSF1, GTF2H3, GTF3C1, GTF3C3, GTF3C4, GTPBP6, HBS1L, HDAC1, HERC2, HEXIM1, HLTF, HNRNPA0, HNRNPA2B1, HNRNPA3, HNRNPAB, HNRNPDL, HNRNPF,
HNRNPH1, HNRNPH2, HNRNPH3, HNRNPL, HNRNPM, HNRNPR, HNRNPU, HNRNPUL1, HP1BP3, IGF2BP1, IGF2BP3, ILF2, IMP3, IMP4, INF2, ISG20L2, KAT7, KEAP1, KHDRBS1, KIF14, KIF1B, KIF1C, KIF23, KIFC1, KIFC3,
KLF16, KLHL12, KPNA2, KRI1, KRR1, LACTB, LANCL1, LARP1, LARP4, LARP4B, LARP7, LAS1L, LBR, LGALS3BP, LIG3, LSM12, LUZP1, LYAR, MACF1, MAP7D1, MAP7D3, MARK1, MARK3, MATR3, MBD4,
MBNL1, MELK, METTL13, MIB1, MICU1, MKRN1, MKRN2, MKRN4P, MNDA, MORF4L2, MOV10, MPHOSPH10, MRM3, MRPL10, MRPL11, MRPL15, MRPL16, MRPL21, MRPL30, MRPL32, MRPL38, MRPL4, MRPL58, MRPS11, MRPS12,
MRPS16, MRPS18A, MRPS22, MRPS24, MRPS27, MRPS31, MRPS34, MRPS5, MRPS6, MRPS7, MRTO4, MSI2, MTCL1, MTDH, MTREX, MYBBP1A, MYCBP2, MYL6, NAT10, NAV2, NCAPH, NCBP1, NCOA5, NEB, NEURL4,
NFX1, NGDN, NHP2, NIFK, NOAZFP, NOB1, NOL7, NOL9, NONO, NOP58, NTHL1, NTPCR, NUCLEOLIN, NUDC, NUDT16L1, NUFIP1, NUFIP2, NUMA1, NUSAP1, OSBPL3, OTUD4, PABPC1, PABPC3, PABPC4, PARP1,
PARP12, PCBP1, PCBP2, PCNA, PCNT, PDCD11, PDS5B, PEG10, PEX16, PFKM, PFKP, PHC2, PHF6, PHLDB2, PINX1, PITX1, PKP2, PKP3, PLK1, PLOD1, PNN, POLDIP3, POLR1B, POLR1C, POLR2A,
POLR2B, POLRMT, POM121, POM121B, POM121C, POP1, PPAN, PPAN-P2RY11, PPHLN1, PPP2R2A, PRC1, PRKDC, PRKRA, PRPF19, PRPF3, PRPF8, PRPSAP1, PRRC2C, PRSS23, PSMD3, PTBP1, PTCD3, PTDSS1, PUM1, PURA,
PWP1, PYHIN1, RACK1, RAE1, RAI14, RALY, RBFA, RBFOX1, RBM12B, RBM15, RBM15B, RBM17, RBM22, RBM26, RBM6, RBMS1, RBMX, RC3H1, RCC2, RCL1, RCN2, REEP4, REPIN1, RFC1, RFC3,
RICTOR, RIOK2, RPF1, RPL10A, RPL12, RPL13, RPL15, RPL18, RPL23, RPL28, RPL30, RPL31, RPL34, RPL35A, RPL38, RPL4, RPL6, RPL7, RPL7A, RPL8, RPLP0, RPLP0P6, RPP40, RPRD2, RPS12,
RPS15A, RPS16, RPS2, RPS20, RPS23, RPS27, RPS3, RPS3A, RPS4X, RPS6, RPS6KA4, RPS8, RPS9, RRBP1, RRP1B, RRP7A, RRP7BP, RSL1D1, RTCB, RUVBL1, SACK1D, SAFB, SAFB2, SAP18, SART1,
SART3, SCAF11, SDAD1, SERBP1, SF1, SF3B1, SF3B2, SF3B3, SFPQ, SLBP, SLC16A1, SLC25A1, SLC25A11, SLC25A5, SLC44A2, SLTM, SMARCA5, SMC4, SMC5, SMN1, SMN2, SNRNP200, SNRPA, SNRPA1, SNRPB,
SNRPC, SNRPD2, SNRPD3, SON, SPATS2, SPATS2L, SPOUT1, SPTY2D1, SRBD1, SRFBP1, SRP68, SRPK1, SRPK2, SRRT, SRSF8, SRSF9, SSRP1, STAU1, STAU2, STRAP, STRBP, STRN3, STT3A, STT3B, SUCLG1,
SUGP2, SUPT16H, TAF15, TARBP2, TARDBP, TASOR, TDRD3, TECR, TEX10, TFAM, TFIP11, THAP11, THOC1, THOC2, TIAL1, TMA16, TMCO1, TMPO, TNRC6A, TOP2A, TOP3B, TPTEP2-CSNK1E, TRA2A, TRAF4, TRIM26,
TRIM56, TRMT2A, TSLIG3A, TUBA1C, TUBA4A, TUBB, TUBB3, TUBB4B, TUBG2, TUFM, TWNK, U2AF2, U2SURP, UBTF, UHRF1, UPF3A, UPF3B, UQCRC2, USP10, USP7, UTP11, UTP14A, UTP14C, UTP15, UTP18,
UTP3, VIRMA, WDR11, WDR3, WDR33, WDR5, WDR6, WDR82, WWP1, XAB2, XPO1, XRCC1, XRN2, YBX1, YBX3, YLPM1, YTHDC1, YTHDC2, YTHDF1, YTHDF2, YTHDF3, YY1, ZBTB11, ZC2HC1A, ZC3H11A,
ZC3H11B, ZC3H13, ZC3H15, ZC3H18, ZC3H7A, ZC3HAV1, ZFC3H1, ZFR, ZNF281, ZNF326, ZNF512B, ZNF598, ZNF622, ZNF629, ZNF638, ZNF668, ZNF706, ZNF787
